metanephric glomerular capillary formation
Sus scrofa, Gene Ontology annotations

The process that gives rise to a metanephric glomerular capillary. This process pertains to the initial formation of a structure from unspecified parts.

Identifier: GO:0072277
Parent terms: is a glomerular capillary formation; part of metanephric glomerulus vasculature morphogenesis
Aspect: biological process
Evidence codes: IEA electronic annotation

Genes annotated directly (3):
- PDGFRA (platelet derived growth factor receptor alpha): involved in, IEA
- PDGFRB (platelet derived growth factor receptor beta): involved in, IEA
- TCF21 (transcription factor 21): involved in, IEA
